Organism: Homo sapiens
Source: miEAA, miRTarBase mature

microRNAs (1):
- hsa-miR-335-5p

microRNA set: PRR35
